Organism: Schizosaccharomyces pombe
Source: PomBase single-locus phenotype annotations

Genes whose perturbation gives this phenotype (1):
- phb1 (prohibitin Phb1): phb1+ (wild_type, Overexpression, cell growth assay) PMID:30181366

Phenotype: normal growth on phenylglyoxal
A phenotype in which vegetative cell population growth is normal (i.e. indistinguishable from wild type) in a medium containing phenylglyoxal.
Identifier: FYPO:0007036
Synonyms: normal cell population growth in presence of phenylglyoxal; normal cell population growth on 2-oxo-2-phenylacetaldehyde; normal cell population growth on phenylglyoxal; normal vegetative cell population growth on phenylglyoxal
Parent terms: is a normal vegetative cell population growth
